pallium
Mus musculus, Alliance of Genome Resources curated wild-type expression

Identifier: EMAPA:38190
Parent terms: part of telencephalon
Child terms with annotated genes: allocortex (4973); neocortex (3261); lateral pallium (5); ventral pallium (21)
Aspect: anatomical structure
Further genes annotated only to more specific terms: 5173

Genes expressed here (85):
- Sla (src-like adaptor): (TS22, RNA in situ) PMID:24165879
- Usp25 (ubiquitin specific peptidase 25): (TS24, RNA in situ) PMID:10644437
- Scg2 (secretogranin II): (TS20, RNA in situ) PMID:34170322
- Satb2 (special AT-rich sequence binding protein 2): (TS22, RNA in situ) PMID:24165879
- Lhx5 (LIM homeobox protein 5): (TS21, RNA in situ) PMID:11567052; (TS20, RNA in situ) PMID:11567052
- Lhx6 (LIM homeobox protein 6): (TS23, RNA in situ) PMID:21368052
- Emx1 (empty spiracles homeobox 1): (TS20, RNA in situ) PMID:23307637; (TS20, RNA in situ) PMID:11050125; 1 more
- Gad1 (glutamate decarboxylase 1): (TS25, RNA in situ) PMID:21368052
- Wnt7b (WNT family member 7B): (TS21, RNA in situ) PMID:29852132
- Gap43 (growth associated protein 43): (TS22, RNA in situ) PMID:34321999
- Smarca4 (SWI/SNF related, matrix associated, actin dependent regulator of chromatin, subfamily a, member 4): (TS23, RT-PCR) PMID:33323119
- Nr2e1 (nuclear receptor subfamily 2, group E, member 1): (TS22, western) PMID:21368052
- Grin2b (glutamate receptor, ionotropic, NMDA2B (epsilon 2)): (TS26, western) PMID:21576927
- Phlda1 (pleckstrin homology like domain, family A, member 1): (TS22, RNA in situ) PMID:18799476
- Eomes (eomesodermin): (TS22, RNA in situ) PMID:12764040; (TS22, RNA in situ) PMID:24165879; 2 more
- Usp9x (ubiquitin specific peptidase 9, X chromosome): (TS23, RT-PCR) PMID:33323119
- Sst (somatostatin): (TS22, RNA in situ) PMID:18799476; (TS20, immunohistochemistry) PMID:19177517
- Reln (reelin): (TS22, RNA in situ) PMID:21368052
- Id3 (inhibitor of DNA binding 3): (TS20, RNA in situ) PMID:22923088
- Smarcc2 (SWI/SNF related BAF chromatin remodeling complex subunit C2): (TS23, RT-PCR) PMID:33323119
- Cdkn1b (cyclin dependent kinase inhibitor 1B): (TS22, immunohistochemistry) PMID:29791853
- Sp8 (trans-acting transcription factor 8): (TS20, RNA in situ) PMID:29599703
- Synj1 (synaptojanin 1): (TS23, RT-PCR) PMID:33323119
- Tbc1d23 (TBC1 domain family, member 23): (TS23, RT-PCR) PMID:33323119
- Tbr1 (T-box brain transcription factor 1): (TS22, RT-PCR) PMID:21368052; (TS20, RNA in situ) PMID:14627641; 2 more
- Ccnd1 (cyclin D1): (TS20, RNA in situ) PMID:29599703
- Pax6 (paired box 6): (TS26, RNA in situ) PMID:22821687; (TS20, RNA in situ) PMID:29599703; 7 more
- Elavl2 (ELAV like RNA binding protein 2): (TS22, RNA in situ) PMID:34321999
- Dmrtb1 (DMRT-like family B with proline-rich C-terminal, 1): (TS20, RNA in situ) PMID:41630050
- Dmrt1 (doublesex and mab-3 related transcription factor 1): (TS20, RNA in situ) PMID:41630050
- Lhx2 (LIM homeobox protein 2): (TS20, RNA in situ) PMID:15295034; (TS20, RNA in situ) PMID:24262147
- Id4 (inhibitor of DNA binding 4): (TS20, immunohistochemistry) PMID:21368052
- Cx3cr1 (C-X3-C motif chemokine receptor 1): (TS23, knock-in reporter) PMID:36753421; (TS24, knock-in reporter) PMID:36753421; 3 more
- Grin1 (glutamate receptor, ionotropic, NMDA1 (zeta 1)): (TS27, RT-PCR) PMID:24262147
- Rasl11b (RAS-like, family 11, member B): (TS22, RNA in situ) PMID:24165879
- Vat1l (vesicle amine transport protein 1 like): (TS22, RNA in situ) PMID:18799476
- Cdh6 (cadherin 6): (TS26, RNA in situ) PMID:12764040
- Sox5 (SRY (sex determining region Y)-box 5): (TS22, RT-PCR) PMID:21368052
- Unc5c (unc-5 netrin receptor C): (TS20, RNA in situ) PMID:31351040
- Arx (aristaless related homeobox): (TS20, immunohistochemistry) PMID:12379852
- Cdh13 (cadherin 13): (TS22, RNA in situ) PMID:34321999
- Neurod6 (neurogenic differentiation 6): (TS22, RNA in situ) PMID:24165879; (TS22, RNA in situ) PMID:34321999
- Nxph3 (neurexophilin 3): (TS22, RNA in situ) PMID:24165879
- Npy (neuropeptide Y): (TS20, immunohistochemistry) PMID:19177517
- Mtor (mechanistic target of rapamycin kinase): (TS23, RT-PCR) PMID:33323119
- Neurod2 (neurogenic differentiation 2): (TS22, RNA in situ) PMID:24165879
- Hopx (HOP homeobox): (TS22, RNA in situ) PMID:24165879
- Ryr1 (ryanodine receptor 1, skeletal muscle): (TS21, RNA in situ) PMID:10788707; (TS27, RNA in situ) PMID:10788707; 2 more
- Itpr1 (inositol 1,4,5-trisphosphate receptor 1): (TS23, RT-PCR) PMID:33323119
- 8430408J09Rik (RIKEN cDNA 8430408J09 gene): (TS22, RNA in situ) PMID:34321999
- Atcay (ATCAY kinesin light chain interacting caytaxin): (TS22, RNA in situ) PMID:34321999
- Dmrta1 (doublesex and mab-3 related transcription factor like family A1): (TS20, RNA in situ) PMID:41630050
- Ahi1 (Abelson helper integration site 1): (TS23, RT-PCR) PMID:33323119
- Tcf4 (transcription factor 4): (TS23, RT-PCR) PMID:33323119
- Zic2 (zinc finger protein of the cerebellum 2): (TS20, RNA in situ) PMID:23307637
- Myt1l (myelin transcription factor 1-like): (TS23, RT-PCR) PMID:33323119
- Meis2 (Meis homeobox 2): (TS23, immunohistochemistry) PMID:21368052; (TS23, RNA in situ) PMID:21368052
- Kcnh3 (potassium voltage-gated channel, subfamily H (eag-related), member 3): (TS21, RNA in situ) PMID:27224923
- Wnt8b (WNT family member 8B): (TS20, RNA in situ) PMID:12764040
- Tspyl2 (TSPY-like 2): (TS26, western) PMID:21576927
- Bdnf (brain derived neurotrophic factor): (TS24, northern) PMID:16054725
- Neurog2 (neurogenin 2): (TS22, RNA in situ) PMID:12764040; (TS24, RNA in situ) PMID:11050125; 5 more
- Kitl (kit ligand): (TS22, RNA in situ) PMID:18799476
- Aif1 (allograft inflammatory factor 1): (TS27, immunohistochemistry) PMID:31712428; (TS21, immunohistochemistry) PMID:31712428; 1 more
- Aldoc (aldolase C, fructose-bisphosphate): (TS22, RNA in situ) PMID:24165879
- Lhx1 (LIM homeobox protein 1): (TS21, RNA in situ) PMID:11567052; (TS20, RNA in situ) PMID:11567052
- Nipbl (NIPBL cohesin loading factor): (TS23, RT-PCR) PMID:33323119
- Dmrt3 (doublesex and mab-3 related transcription factor 3): (TS20, RNA in situ) PMID:41630050
- Bhlhe22 (basic helix-loop-helix family, member e22): (TS22, RNA in situ) PMID:24165879
- Ctnnb1 (catenin beta 1): (TS23, RT-PCR) PMID:33323119
- Neurod1 (neurogenic differentiation 1): (TS22, RNA in situ) PMID:24165879
- Dmrta2 (doublesex and mab-3 related transcription factor like family A2): (TS20, RNA in situ) PMID:41630050
- Cxcr4 (C-X-C motif chemokine receptor 4): (TS22, RNA in situ) PMID:18799476
- Sema3c (sema domain, immunoglobulin domain (Ig), short basic domain, secreted, (semaphorin) 3C): (TS20, RNA in situ) PMID:31351040; (TS26, RNA in situ) PMID:12397112
- Ank3 (ankyrin 3, epithelial): (TS23, RT-PCR) PMID:33323119
- Ep300 (E1A binding protein p300): (TS23, RT-PCR) PMID:33323119
- Tfap2c (transcription factor AP-2, gamma): (TS20, RNA in situ) PMID:34170322
- Mpp3 (membrane protein, palmitoylated 3 (MAGUK p55 subfamily member 3)): (TS20, immunohistochemistry) PMID:23658188
- Maoa (monoamine oxidase A): (TS27, RT-PCR) PMID:24262147
- Unc5b (unc-5 netrin receptor B): (TS20, RNA in situ) PMID:31351040
- Dlx1 (distal-less homeobox 1): (TS25, RNA in situ) PMID:21368052
- Mef2c (myocyte enhancer factor 2C): (TS22, RNA in situ) PMID:18799476
- Ctnna2 (catenin alpha 2): (TS23, RT-PCR) PMID:33323119
- Ndrg1 (N-myc downstream regulated gene 1): (TS22, RNA in situ) PMID:24165879
- Nf1 (neurofibromin 1): (TS23, RT-PCR) PMID:33323119
